positive regulation of I-kappaB phosphorylation
Mus musculus, Gene Ontology annotations

Any process that activates or increases the frequency, rate or extent of I-kappaB phosphorylation.

Identifier: GO:1903721
Synonyms: positive regulation of IkappaB phosphorylation; positive regulation of IKB phosphorylation; positive regulation of inhibitor of kappaB phosphorylation; positive regulation of inhibitor of NF-kappaB phosphorylation; up regulation of I-kappaB phosphorylation; up regulation of IkappaB phosphorylation
Parent terms: is a positive regulation of protein phosphorylation; is a regulation of I-kappaB phosphorylation
Regulates: positively regulates I-kappaB phosphorylation
Aspect: biological process
Evidence codes: ISO sequence orthology; ISS sequence or structural similarity

Genes annotated directly (1):
- Ddrgk1 (DDRGK domain containing 1): involved in, ISS; ISO
